GO term: epidermal growth factor receptor binding
Species: Sus scrofa
Database: Gene Ontology annotations
Description: Binding to an epidermal growth factor receptor.
Identifier: GO:0005154
Synonyms: EGF receptor binding; EGFR binding; TGF-alpha receptor binding; TGFalpha receptor binding; transforming growth factor alpha receptor binding
Parent terms: is a growth factor receptor binding
Aspect: molecular function
Evidence codes: IBA biological aspect of ancestor; IEA electronic annotation; ISS sequence or structural similarity

Genes annotated directly (7):
- EREG (epiregulin): enables, IBA; IEA
- SLA2 (Src like adaptor 2): enables, IBA
- LINGO1 (leucine rich repeat and Ig domain containing 1): enables, IBA
- TGFA (transforming growth factor alpha): enables, IBA; IEA; ISS
- GRAP (GRB2 related adaptor protein): enables, IBA
- ERBB4 (erb-b2 receptor tyrosine kinase 4): enables, IBA; IEA
- HBEGF (heparin binding EGF like growth factor): enables, IBA; IEA

Genes annotated directly: enables, IEA (13):
- ARF4 (ADP ribosylation factor 4)
- CBLC (Cbl proto-oncogene C)
- CCDC88A (coiled-coil domain containing 88A)
- CNOT9 (CCR4-NOT transcription complex subunit 9)
- EFEMP1 (EGF containing fibulin extracellular matrix protein 1)
- EGF (epidermal growth factor)
- EPGN (epithelial mitogen)
- FER (FER tyrosine kinase)
- PLSCR1 (phospholipid scramblase 1)
- SACK1B (scaffolding CK1 anchoring protein B)
- SNX1 (sorting nexin 1)
- SNX4 (sorting nexin 4)
- VAV2 (vav guanine nucleotide exchange factor 2)
